# mmu-miR-8100

Organism: Mus musculus
Source: DIANA-TarBase v9

Targets supported by HITS-CLIP (1):
H1f0
